Nacc1 (nucleus accumbens associated 1, BEN and BTB (POZ) domain containing)
Mus musculus, ChIP-Atlas target genes

Method: ChIP-seq peaks within 1 kb of the transcription start site, averaged over public experiments; at most 1,000 genes are listed

Genes ranked by mean peak score (44):
- Adcy6 (adenylate cyclase 6)
- Rapgef2 (Rap guanine nucleotide exchange factor (GEF) 2)
- Oasl1 (2'-5' oligoadenylate synthetase-like 1)
- Rps29 (ribosomal protein S29)
- Tshz2 (teashirt zinc finger family member 2)
- Pop5 (processing of precursor 5, ribonuclease P/MRP family (S. cerevisiae))
- Cabp1 (calcium binding protein 1)
- Atf6 (activating transcription factor 6)
- Clcn4 (chloride channel, voltage-sensitive 4)
- Igfbp4 (insulin-like growth factor binding protein 4)
- Spty2d1 (SPT2 chromatin protein domain containing 1)
- Prnp (prion protein)
- Prn (prion protein readthrough transcript)
- Slc6a15 (solute carrier family 6 (neurotransmitter transporter), member 15)
- Rdm1 (RAD52 motif 1)
- Scml4 (Scm polycomb group protein like 4)
- Ank3 (ankyrin 3, epithelial)
- Psip1 (PC4 and SFRS1 interacting protein 1)
- Mink1 (misshapen-like kinase 1 (zebrafish))
- Chrna9 (cholinergic receptor, nicotinic, alpha polypeptide 9)
- Paip1 (polyadenylate binding protein-interacting protein 1)
- Arhgef10l (Rho guanine nucleotide exchange factor 10-like)
- Crocc (ciliary rootlet coiled-coil, rootletin)
- Cacng3 (calcium channel, voltage-dependent, gamma subunit 3)
- Icam2 (intercellular adhesion molecule 2)
- Tex14 (testis expressed gene 14 intercellular bridge forming factor)
- Noc2l (NOC2 like nucleolar associated transcriptional repressor)
- Eapp (E2F-associated phosphoprotein)
- Aig1 (androgen-induced 1)
- Lpin3 (lipin 3)
- Tmem164 (transmembrane protein 164)
- Gtf3c6 (general transcription factor IIIC, polypeptide 6, alpha)
- Filip1 (filamin A interacting protein 1)
- Spata31e2 (spermatogenesis associated 31 subfamily E member 2)
- Mbnl1 (muscleblind like splicing regulator 1)
- Tfdp1 (transcription factor Dp 1)
- Cntfr (ciliary neurotrophic factor receptor)
- Ptpre (protein tyrosine phosphatase receptor type E)
- Tmcc3 (transmembrane and coiled coil domains 3)
- Poldip3 (polymerase (DNA-directed), delta interacting protein 3)
- Unc93b1 (unc-93 homolog B1, TLR signaling regulator)
- Cryba4 (crystallin, beta A4)
- Daglb (diacylglycerol lipase, beta)
- Arl9 (ADP-ribosylation factor-like 9)
